microRNA set: positive regulation of meiotic cell cycle (GO:0051446)
Species: Mus musculus
Database: miEAA, GO Annotations indirect mature

microRNAs (24):
mmu-let-7b-5p mmu-miR-466d-5p mmu-miR-6951-3p mmu-miR-129-5p mmu-miR-758-3p mmu-miR-223-3p mmu-miR-96-3p mmu-miR-133a-3p mmu-miR-149-5p mmu-miR-30e-5p mmu-miR-298-5p mmu-miR-9-5p mmu-miR-129b-5p mmu-miR-7116-3p mmu-miR-7b-5p mmu-miR-296-3p mmu-miR-297a-5p mmu-miR-34b-5p mmu-miR-466i-5p mmu-miR-15a-5p mmu-miR-466l-5p mmu-miR-466k mmu-miR-324-3p mmu-miR-1a-3p
